# 20013794-Table2

Organism: Homo sapiens
Source: Harmonizome dataset GeneSigDB Published Gene Signatures
Set type: PubMedID
Association: gene-PubMedID associations by PubMedID of publication reporting gene signature
Measurement: association by data aggregation

Genes (33):
AGGF1, ANG, ANGPT1, ANGPTL4, ANPEP, APOLD1, CANX, COL15A1, CSPG4, CXCL8, EMCN, EPAS1, EREG, FGF1, FGF2, HTATIP2, JAG1, KDR, MMP19, NRP1, NRP2, PGF, RHOB, RNASE4, ROBO4,
SCG2, SHB, TGFB2, THY1, TNFAIP2, TNFRSF12A, TNFSF13, VEGFC

Study: PMID:20013794
Link: http://genesigdb.org/genesigdb/signaturedetail.jsp?signatureId=20013794-Table2
